# cone-rod dystrophy 14

Organism: Homo sapiens
Source: Rat Genome Database disease ontology annotations
Evidence codes: EXP inferred from experiment; IAGP association of genotype and phenotype

A cone-rod dystrophy that is characterized by deterioration of the cone in childhood or early adult life and progressive deterioration of the rod photoreceptor cells in later life that has material basis in mutation in the GUCA1A gene on chromosome 6p21.1.

Genes annotated directly (2):
- CACNA2D4 (calcium voltage-gated channel auxiliary subunit alpha2delta 4): IAGP from ClinVar PMID:28492532
- GUCA1A (guanylate cyclase activator 1A): EXP from CTD; IAGP from OMIM

Identifier: DOID:0080314
Synonyms: COD3; cone dystrophy 3; CORD14; GUCA1A-RELATED CONDITION; GUCA1A-RELATED DISORDERS
Parent terms: is a cone-rod dystrophy; is a retinitis pigmentosa
